# Nuclear receptors

Organism: Homo sapiens
Source: Harmonizome dataset WikiPathways Pathways 2024
Set type: pathway
Association: protein-pathway associations from curated pathways
Measurement: association by literature curation

Genes (38):
- AR (androgen receptor)
- ESR1 (estrogen receptor 1)
- ESR2 (estrogen receptor 2)
- ESRRA (estrogen related receptor alpha)
- ESRRB (estrogen related receptor beta)
- HNF4A (hepatocyte nuclear factor 4 alpha)
- NR0B1 (nuclear receptor subfamily 0 group B member 1)
- NR1D2 (nuclear receptor subfamily 1 group D member 2)
- NR1H2 (nuclear receptor subfamily 1 group H member 2)
- NR1H3 (nuclear receptor subfamily 1 group H member 3)
- NR1I2 (nuclear receptor subfamily 1 group I member 2)
- NR1I3 (nuclear receptor subfamily 1 group I member 3)
- NR2C2 (nuclear receptor subfamily 2 group C member 2)
- NR2E1 (nuclear receptor subfamily 2 group E member 1)
- NR2F1 (nuclear receptor subfamily 2 group F member 1)
- NR2F2 (nuclear receptor subfamily 2 group F member 2)
- NR2F6 (nuclear receptor subfamily 2 group F member 6)
- NR3C1 (nuclear receptor subfamily 3 group C member 1)
- NR4A1 (nuclear receptor subfamily 4 group A member 1)
- NR4A2 (nuclear receptor subfamily 4 group A member 2)
- NR5A1 (nuclear receptor subfamily 5 group A member 1)
- NR5A2 (nuclear receptor subfamily 5 group A member 2)
- PGR (progesterone receptor)
- PPARA (peroxisome proliferator activated receptor alpha)
- PPARD (peroxisome proliferator activated receptor delta)
- PPARG (peroxisome proliferator activated receptor gamma)
- RARA (retinoic acid receptor alpha)
- RARB (retinoic acid receptor beta)
- RARG (retinoic acid receptor gamma)
- ROR1 (ROR family WNT receptor 1)
- RORA (RAR related orphan receptor A)
- RORC (RAR related orphan receptor C)
- RXRA (retinoid X receptor alpha)
- RXRB (retinoid X receptor beta)
- RXRG (retinoid X receptor gamma)
- THRA (thyroid hormone receptor alpha)
- THRB (thyroid hormone receptor beta)
- VDR (vitamin D receptor)

Link: https://www.wikipathways.org/pathways/WP170.html
